Organism: Homo sapiens
Source: Enrichr library Rare Diseases AutoRIF ARCHS4 Predictions
Set type: genes associated with a disease
Resource: https://amp.pharm.mssm.edu/geneshot/

Genes (200):
WNK2, GTF2IP4, TEAD1, MAPKBP1, PTMS, MAPK8IP1, VWA1, TAOK2, ZNF768, DENND2B, ARHGEF10L, PTK7, EPB41L2, SORT1, MYRF, DYNC1LI2, ADGRB2, INF2, COBL, GPRC5B, TOM1L2, LRP3, AFDN, KLC2, ZCCHC14,
SELENON, NLGN2, PTOV1, NFE2L1, SH3PXD2A, DGCR2, TJP1, BCL2L2, TEAD3, VAV2, SPTAN1, ABL1, CDK16, AGAP3, ZCCHC24, SNX33, CDC42BPB, DCHS1, SH3PXD2B, DVL1, ARHGEF25, YAP1, MPRIP, CTIF, CELSR2,
FAM168B, FSCN1, PLXNB1, ARVCF, GTF3C1, MEGF8, RTKN, MTSS2, BMPR2, AGAP1, EPN1, DCTN1, TNPO2, STRN4, NEO1, ADGRL1, SCAF1, MYH10, SREBF2, APP, KIF1C, PACS2, LLGL1, NACC2, CSNK1E,
ITM2C, SH3BP4, PIP5K1C, NOTCH3, LAMB2, PLEKHG5, CEP170B, TANC1, FMNL2, FAM171A1, PRR12, PKD1, CLIP2, DAB2IP, SPTBN1, EPHB4, MTCL2, NCKAP1, WDFY3, LRP4, BTBD2, EXOC6B, AP3D1, CAMSAP3, COL18A1,
GNA11, HS6ST1, TLN2, ARHGAP35, LZTS2, ZNF205, PTPRF, ARHGEF17, LAMB1, TBC1D16, SBF1, INTS1, CNOT12, MICAL3, BOK, KIF1B, TNS2, FBXL19, LRP5, ATP2A2, GPC1, COL27A1, EPN2, MAP4, DOCK1,
LAMC1, AMOTL1, THRA, MINK1, NDST1, SHC2, SIN3B, CLSTN3, ADGRL2, DNAJB2, CCDC85C, SLC25A23, PLXNA1, BCAR1, CTNNA1, RRBP1, ATRN, CADM4, DOCK6, NAV2, SCRIB, ARHGEF16, B4GALNT4, SPTBN2, GPT2,
FAM168A, NXN, ZNF358, SMO, ADAMTS7, KIAA1671, DVL3, NID1, ZFYVE9, CDC42EP1, ACAP3, TTYH3, CHPF, NDRG2, STK25, PRRC2B, PLXNB2, TMEM184B, PTPRS, CTNND1, MMP15, PHLDB1, DYNLL2, HDLBP, PLXNB3,
SKI, SLC12A4, MPDZ, NCOR2, ASAP3, RP11-958N24.1, LMTK2, RAI1, ERF, NUMA1, COL4A5, SLC22A23, SASH1, DDR1, ZC3H7B, DAG1, ADCY6, DYNC1H1, ZNF219, ATN1, PLCG1, PTPRK, OBSL1, TSPAN9, CDK18

Set: Anorectal atresia
